decreased body weight
Drosophila melanogaster, FlyBase phenotype annotations (phenotypic class, or the anatomical structure affected)

Phenotype that is a decrease in body weight compared to identically raised wild-type controls.

Identifier: FBcv:0007506
Synonyms: reduced body weight
Parent terms: is a abnormal body weight
Aspect: phenotypic class

Genes whose perturbation gives this phenotype (10):
- ERp44 (Endoplasmic reticulum protein 44): ERp44<f20> (adult stage) PMID:34031268
- Sgsf (Salivary gland-derived secreted factor): Sgsf<KO> (adult stage) PMID:35196492
- RNaseZ (Ribonuclease Z): RNaseZ<ED24> (third instar larval stage) PMID:34338278
- Srrm234 (Serine-arginine repetitive matrix 2/3/4): Srrm234<eMIC-> (adult stage) PMID:35089784
- Spt5 (Spt5): Spt5<SIE-27> (adult stage, dominant) PMID:37935464
- Esyt2 (Extended synaptotagmin-like protein 2): Esyt2<KO> (adult stage, recessive) PMID:32716137
- scat (scattered): scat<Δ244> (adult stage, female limited) PMID:34712272; scat<Δ312> (adult stage, female limited) PMID:34712272
- Sting (sting): Sting<L76GfsTer11> PMID:39688951
- fh (frataxin): fh<200GAA> (larval stage) PMID:32744307
- tra (transformer): tra<KO.Cherry> (female, recessive) PMID:39138201
